Gene list: PMC6962646-mmc2.xlsx-StemCell Genesets 2018-ZNF257 ZNF257
Species: Homo sapiens
Database: Enrichr library Rummagene transcription factors
Study: PMC6962646
Set type: gene sets mined from supplementary tables of open-access papers
Resource: https://rummagene.com/

Genes (92):
- ADAM28 (ADAM metallopeptidase domain 28)
- AFAP1L1 (actin filament associated protein 1 like 1)
- APOE (apolipoprotein E)
- ARVCF (ARVCF delta catenin family member)
- ARX (aristaless related homeobox)
- BCL2A1 (BCL2 related protein A1)
- CAMTA1 (calmodulin binding transcription activator 1)
- CCNA1 (cyclin A1)
- CD200 (CD200 molecule)
- CD36 (CD36 molecule (CD36 blood group))
- CD93 (CD93 molecule)
- CDC25C (cell division cycle 25C)
- CDCA8 (cell division cycle associated 8)
- CDH2 (cadherin 2)
- CDKN1A (cyclin dependent kinase inhibitor 1A)
- CHURC1-FNTB (CHURC1-FNTB readthrough)
- CLDN15 (claudin 15)
- CLEC5A (C-type lectin domain containing 5A)
- COG4 (component of oligomeric golgi complex 4)
- CX3CR1 (C-X3-C motif chemokine receptor 1)
- CYTL1 (cytokine like 1)
- DAAM1 (dishevelled associated activator of morphogenesis 1)
- DAPL1 (death associated protein like 1)
- DCUN1D4 (defective in cullin neddylation 1 domain containing 4)
- DDIT4 (DNA damage inducible transcript 4)
- DENND2A (DENN domain containing 2A)
- DENR (density regulated re-initiation and release factor)
- DES (desmin)
- DNTT (DNA nucleotidylexotransferase)
- DPP8 (dipeptidyl peptidase 8)
- DPY19L1 (dpy-19 like C-mannosyltransferase 1)
- DVL2 (dishevelled segment polarity protein 2)
- EFHC2 (EF-hand domain containing 2)
- EMP1 (epithelial membrane protein 1)
- EPB41 (erythrocyte membrane protein band 4.1)
- EPCAM (epithelial cell adhesion molecule)
- FBLN7 (fibulin 7)
- FNTB (farnesyltransferase, CAAX box, subunit beta)
- GALNS (galactosamine (N-acetyl)-6-sulfatase)
- GAN (gigaxonin)
- GGA2 (golgi associated, gamma adaptin ear containing, ARF binding protein 2)
- GJA5 (gap junction protein alpha 5)
- GLB1L (galactosidase beta 1 like)
- GP1BA (glycoprotein Ib platelet subunit alpha)
- GRM8 (glutamate metabotropic receptor 8)
- HTR1F (5-hydroxytryptamine receptor 1F)
- ICA1 (islet cell autoantigen 1)
- ITGA6 (integrin subunit alpha 6)
- KIF2C (kinesin family member 2C)
- LCN2 (lipocalin 2)
- LGMN (legumain)
- MAP3K5 (mitogen-activated protein kinase kinase kinase 5)
- MSR1 (macrophage scavenger receptor 1)
- NEFL (neurofilament light chain)
- NFAT5 (nuclear factor of activated T cells 5)
- NOSIP (nitric oxide synthase interacting protein)
- NPNT (nephronectin)
- NRG4 (neuregulin 4)
- OPN3 (opsin 3)
- PBLD (phenazine biosynthesis like protein domain containing)
- PCDH17 (protocadherin 17)
- PDLIM1 (PDZ and LIM domain 1)
- PRDM1 (PR/SET domain 1)
- RANBP1 (RAN binding protein 1)
- RECQL4 (RecQ like helicase 4)
- RGS9 (regulator of G protein signaling 9)
- RIPPLY3 (ripply transcriptional repressor 3)
- RNF213 (ring finger protein 213)
- RPN2 (ribophorin II)
- RRM2B (ribonucleotide reductase regulatory TP53 inducible subunit M2B)
- SAMD3 (sterile alpha motif domain containing 3)
- SCN3A (sodium voltage-gated channel alpha subunit 3)
- SEC14L1 (SEC14 like lipid binding 1)
- SLC16A1 (solute carrier family 16 member 1)
- SMTNL1 (smoothelin like 1)
- SPEG (striated muscle enriched protein kinase)
- STAP1 (signal transducing adaptor family member 1)
- SUPT3H (SPT3 homolog, SAGA and STAGA complex component)
- TBC1D13 (TBC1 domain family member 13)
- THBS1 (thrombospondin 1)
- TMEM87A (transmembrane protein 87A)
- TNFRSF10A (TNF receptor superfamily member 10a)
- TNFRSF10B (TNF receptor superfamily member 10b)
- TNFRSF10C (TNF receptor superfamily member 10c)
- TNFRSF10D (TNF receptor superfamily member 10d)
- TREML1 (triggering receptor expressed on myeloid cells like 1)
- TRO (trophinin)
- TRPM4 (transient receptor potential cation channel subfamily M member 4)
- USP10 (ubiquitin specific peptidase 10)
- VASH1 (vasohibin 1)
- YME1L1 (YME1 like 1 ATPase)
- ZBTB10 (zinc finger and BTB domain containing 10)
